Organism: Homo sapiens
Source: ChEA3 tissue library, muscle
Content: genes co-expressed with the factor in samples of this tissue

Co-expressed genes (300):
CRB1, TYR, SPATA17, ZNF333, RHD, AC073055.2, MYADML, SHH, PLD5, RP11-354K4.1, GARIN2, PCDHB1, RP11-344L13.1, RP11-484L7.1, RP11-113I24.1, SOX2, SCYL3, STK31, PAX6, RP5-994D16.11, SPATA4, HTATSF1P1, SLC60A2P1, CCNI2, RP11-24B13.2,
RGS12, ZNF688, RP11-290O12.1, RAX, Z97634.3, RP11-358L22.2, AC006509.7, CELF4, RP11-179A10.2, EXPH5, EYA1, RPS20P35, ELL2P3, OR5T3, VSX2, PAX5, DCD, RPS20P2, RPS23P8, MSR1, SLC26A4, AC016700.6, RP11-390K5.1, RPS6P7, RBM22P2,
SRGAP1, UBXN6, RIT1, MMAB, B3GAT2, ZNF286B, GDPGP1, HNRNPA1P40, RGS16, RPL39P3, AGGF1P5, STPG1, CTD-2521M24.4, CH507-152C13.3, AMER3, RP1-190J20.2, CPB1, DAPL1, MIXL1, ELAVL4, RP11-694O4.1, MTND2P6, MIR9-1HG, RP11-617J18.1, GTF2IP13,
MTND6P10, IL5RA, RP11-761N21.2, CNR2, TRIM77BP, RP11-566K19.8, AC005255.3, RHOXF2B, RP11-1217F2.18, RPL41P2, LCMT2, OR4K15, CHST5, RP11-154D6.2, ZNF397, RP11-328L11.1, RP13-93L13.2, KSR2, PGBD4, AC009091.1, MTND6P13, OR4K1, CREG2, CMB9-22P13.1, ARHGEF26,
AP000619.5, AC018717.2, MTND1P23, MYO3B, RP11-563H6.1, ATOH7, GJA10, APOBEC3D, SAG, PPIAL4G, POU4F2, CRABP1, KATNBL1P1, PCDHA1, RP11-93O17.2, CTB-95D12.1, RP11-628J14.1, ZNF285, NAALADL2, SCIN, CTD-2224J9.4, RP5-928E24.4, SLC24A2, CNDP1, CDH7,
OR4G1P, ORC6, PLSCR5, LYPD4, RP6-166C19.22, RP11-404E12.1, RP11-567B20.2, TRIM60P13, AC008565.1, NF1P3, GPM6A, OR8V1P, OR6C3, SLC22A9, OR4G3P, SLC13A5, MTND5P7, CYP2C9, MAGEA3, RP11-526D8.7, ABC7-42418200C9.1, RP3-416J7.1, SH2D3A, OR6K5P, MAB21L3,
CLRN1, SLC3A1, SKINT1L, CEP41, SLC24A5, SEMG2, GCM1, RP11-1217F2.17, PCDHA5, PTAFR, ZFRP1, RFX4, GABRG3, SPC25, KCNJ15, MTND2P7, HNRNPDP2, CAPN12, CALB1, BLOC1S3, CFHR4, ZNHIT1, OPRPN, COMMD4, OR6C74,
SLC9B1P4, BOD1L2, AC012497.2, DACH2, CSAG1, MARCKSL1P2, HS3ST1, RNFT2, PAK5, FAM110D, ELL2P4, ZC3H8, XXBAC-BPG111L9.11, OR11A1, MAGEA12, GSTT4, ZNF92P2, EEF1A1P31, RP11-342F21.1, OFCC1, CH17-13I23.1, MARVELD2, ADAM29, AC008132.13, ANKRD20A8P,
AMER2, RP11-613G13.1, FAM9B, VN1R7P, OR12D3, L2HGDH, OR52A1, AC005752.10, RP11-483E23.3, CCDC144NL, SCLY, XKR4, TPD52L3, AC105342.1, TRPM1, KMO, USP8, CFHR5, CDC27P3, MTCO3P39, HHLA1, TEX15, PCDH15, TMCO5A, MORC1,
NOX3, PPP4R3C, STPG2, MROH2B, AC009541.1, RP11-680E19.1, MGAT4D, ZNF971P, CTD-2014N11.3, TCP10L3, HSFY1P1, PLA2G4D, RAB6C-AS1, MS4A13, GCNT4, OR9Q1, GRIN2B, CDC27P1, KIAA1210, SNTG1, SLC9A4, ADAD1, GABRG1, RP11-341D18.2, ZNF72BP,
CLDN16, REXO1L1P, TEX13C, RP11-574M7.1, SEC63P2, SLC5A8, OR6C65, RP11-557C9.1, PSD4, POTEC, BCL11A, ABCC13, CCR4, SLC13A1, AC026271.5, FOXD4L5, GEMIN6, MARVELD3, SRRM4, PABPC1P12, ZNF26, NEUROD4, GNRHR2, PCSK5, PACRGL,
RGSL1, SPINK9, ARHGAP42P5, PLCZ1, POU2AF1, HERC2P8, SLCO1A2, ANKRD30A, FUT9, HERC2P5, AC073065.3, OR4A14P, PPIL6, GRAMD4P3, F13B, MTND5P17, CCDC74BP1, DNAH6, GRM5, RP3-499B10.3, DSG4, ST8SIA3, DCDC1, ROCK1P1, NME7

Transcription factor: TBR1 (T-box brain transcription factor 1)
